Organism: Mus musculus
Source: Enrichr library MGI Mammalian Phenotype Level 4 2024
Set type: genes associated with a phenotype
Resource: http://www.informatics.jax.org/

Genes (19):
Brk1, Cav1, Cdc42, Col12a1, Coro7, Csrp3, Ctnnal1, Cul3, Elmod3, Golga2, Limk1, Myh9, Nckipsd, Pak2, Pou1f1, Ripk4, Rock2, Shc1, Whamm

Set: Abnormal Actin Cytoskeleton Morphology MP:0020849
